Organism: Homo sapiens
Source: Harmonizome dataset GO Biological Process Annotations 2015
Set type: biological process

Genes (33):
PLD4, PLA2G1B, PTPMT1, PLD3, TAFAZZIN, PLA2G4A, TAMM41, CDS2, CRLS1, HADHB, PLA2G12A, PLA2G10, PLA2G2F, PLA2G4D, PLA2G2A, PLA2G2D, PLD6, LPCAT1, LPCAT4, PLD1, PLA2G4F, MECP2, PGS1, HADHA, PLA2G3,
PLA2G5, SLC27A1, LPGAT1, PLD2, PLA2G2E, LCLAT1, PLA2G6, THEM5

Gene list: phosphatidylglycerol metabolic process
The chemical reactions and pathways involving phosphatidylglycerols, any of a class of phospholipids in which the phosphatidyl group is esterified to the hydroxyl group of glycerol. They are important constituents of cell membranes. (Gene Ontology, GO_0046471)
Link: http://amigo.geneontology.org/amigo/term/GO:0046471
